Organism: Homo sapiens
Source: ChIP-Atlas target genes
Method: ChIP-seq peaks within 1 kb of the transcription start site, averaged over public experiments; at most 1,000 genes are listed

Genes ranked by mean peak score (1000):
SUPT7L, SLC4A1AP, ITGB3BP, EFCAB7, TOP3B, CDK11B, TNPO3, UBE3B, PIH1D2, NKAPD1, NDUFS3, KBTBD4, ZNF408, ARHGAP1, MRPL40, HIRA, TRUB2, COQ4, SLC29A3, ZMPSTE24, PRAME, NDUFS7, GOLGA3, GTF2H4, TRIP4,
NUF2, CCDC97, RBBP5, VPS52, RPS18, NOP16, HIGD2A, WDR83OS, WDR83, PRRG2, NOSIP, DMAP1, RTTN, NME1-NME2, NME1, DSTYK, SSBP1, ZBTB45, AURKAIP1, CRKL, REXO4, GTPBP3, LARP1, CDK11A, GADD45B,
STX16, MTBP, MRPL13, INTS12, GSTCD, TMEM222, NUP214, SF3A3, EXD1, CHP1, PEX3, ADAT2, CSTF2T, SMG7, IFT56, DCAF10, USP30, TUT1, CCAR2, RPS7, CCDC83, GP1BB, MRPL48, TOR1AIP1, ZNF165,
WSCD2, SNRPB, VPS13B, STX18, BMS1, MOB1B, GMPR, ZNF561, NDE1, EIF1AD, BANF1, NDUFB3, HYCC2, MED23, ZNF786, INAFM2, RBM28, TMEM242, HUS1, ZSCAN22, SLC25A53, SMG8, HDAC8, TEFM, DCP1A,
SGSM1, GTF2H2C, EIF3F, NOL8, CENPP, MKRN3, DNAJB12, CELSR2, UTP3, CYREN, AP3S2, MIIP, PDE4A, ADPRHL1, ZDHHC6, VTI1A, WASHC2C, GTF2H2, NSA2, GFM2, ISY1-RAB43, ISY1, AQR, MRPL1, MRPS31,
EIF2D, TATDN3, NSL1, CCNC, GTF3C5, MARCHF2, SELENOH, RFX1, MRPS18C, HELQ, WDR70, SMN2, SMN1, FAM227B, DTWD1, SUGCT, MPLKIP, FRA10AC1, USP35, KCTD21, SNX15, NOC4L, DDX51, COMMD2, BRF2,
H1-3, PPIL2, CLTCL1, POLRMT, NR1H3, ACP2, ZNF792, GTF2H2C_2, CDK5RAP1, SLC33A1, SEC22B, EIF5A2, DRG2, SNAP47, JMJD4, OTUD3, NUDT3, KLHL20, SLC35E2B, PUS10, PEX13, LZTR1, ZNF638, ZNF391, PGBD2,
NUDCD3, SLC60A2, GALK2, COPS2, NCOA3, MRPL21, IGHMBP2, SENP1, RPL37, PFKM, MTMR9, SLC44A1, CMIP, FKBP8, CFAP298-TCP10L, CFAP298, NBPF1, NDUFAF1, POLR2J3, IFTAP, GLI1, C21orf58, TMEM101, TACO1, SLX9,
NMNAT1, LZIC, TBL3, MAN2C1, UBE2L3, RRP15, RESF1, BRAP, ACAD10, YIPF2, WDR24, TIMM29, CPPED1, CAPS2, EXD2, RAB18, INO80B, TPR, ODR4, MITD1, RNPS1, ATXN7L2, PPIP5K2, MRPL39, MED18,
GIN1, CCDC69, RMND5B, MAN2A2, NOTCH2NLA, LAS1L, KISS1R, HEBP2, TMEM18, PIGBOS1, PIGB, AGK, ZYG11B, ZSCAN25, RPL5, KAT5, KRR1, YJU2, NRROS, MBTPS2, RFXANK, LMAN2, BORCS8, PCID2, CUL4A,
TMEM41A, ZSWIM4, PKD2L2, ALKBH3, SLC19A2, POR, CTCF, C19orf48P, LRRC37A3, TJP3, VAT1, CMBL, SNPH, NOTCH2NLC, FBXW8, TRDMT1, ASAH2B, TMEM128, FBXO22, ZCCHC24, CLPB, COL6A1, CCDC59, VPS45, TUFM,
SH2B1, ZNF627, KLHL12, NFKBIL1, FZD9, ATP6V1G2, HDAC1, SLC35A3, PPP1R8, TTI2, IL10RA, DPY19L4, ZNF670, FABP6, ZNF266, TBC1D19, METTL9, CNTRL, C5, TADA1, DDX1, SOAT1, TTC4, DDX39B, SEPSECS,
OSCAR, NDUFA3, FXN, PSME3, SSNA1, ANAPC2, ZNF84, HIPK3, GPBP1, CTCFL, CCDC124, MAPK1, RTEL1, PTPDC1, TFAM, MED15, RNF2, MRPL27, EME1, AAR2, SREK1IP1, CWC27, SLC24A1, INTS14, PDCD6IP,
LDAF1, ERAP1, DNAH3, ZNF846, P2RX6, DHX33, RIMBP3C, RIMBP3B, PKP4, WDR11, ATP6V0E2, SLF1, NR1H2, KIAA0825, GBA1, FKBP5, KAT2B, GTF2H5, FBXW2, TFB1M, EPB41L5, UBE2I, SLC25A24, LTN1, ANAPC5,
MRPL58, TIMM17A, COQ3, NUP155, DYRK1A, CBR4, PHKA2, XPR1, KPTN, UQCC6, ZNF335, RNF6, SLC39A3, LCN8, IL27RA, PSMG3, CSNK1D, STAM2, ZDHHC24, TSC1, LSG1, GFI1B, FAM167B, DGCR8, ACTN3,
PMPCB, FEM1B, PAXBP1, USPL1, METTL2B, LUC7L2, HMGB1, HFM1, FMC1-LUC7L2, ALDH9A1, ZNF74, PSMG2, CEP76, RPS27L, RPS8, RANBP9, HSP90AB1, HEATR1, PSMD9, POTEE, HPD, IPO4, ZSCAN32, ZNF174, SLC35D1,
ZNF487, FHIP2B, NKAP, ZFP30, C18orf21, FZD1, CBX1, BAG6, WDR74, SNX14, CXorf58, ZNF687, TIGD2, CHEK1, PDLIM1, TNFSF9, RAB5A, MRPL16, EFHB, ABRAXAS1, MTOR, ZC3HC1, IFT38, WDR36, SF3B6,
FAM228B, BRD7, MNMIP1, STOML2, SENP2, MNAT1, ARFGEF2, KXD1, DHPS, TSSC4, UBLCP1, CSTPP1, TRMO, PAFAH2, ATG16L1, OSR2, SAR1B, NXT2, EDC4, CYRIB, INTS2, GOSR2, ADARB1, NUDT5, MYO18A,
LSM5, CDC123, TSPAN12, MPHOSPH10, MCEE, FAM20B, VANGL1, TRAPPC9, MEIG1, FAF1, COMMD4, ANGPTL4, TP53BP2, SNRPD3, PSMF1, GUCD1, GAS2L1, RFC2, C2orf69, S100Z, EHBP1L1, ARID1A, ALG10, TSC22D4, IL1R1,
GALNT11, SMAP2, RTL10, IQUB, GNB1L, KIF22, DYNC2I2, SIRT1, NCOA4, DHX9, BRD3OS, ST8SIA6, H4C3, EFCAB13, ABCF1, THAP7, PPIL3, NIF3L1, SPATC1L, HAUS4, ERI1, DRAM1, NDUFA2, KLHDC8B, IK,
HSDL2, COX16, ALKBH7, TVP23B, MEAF6, MAP1LC3C, ZSCAN9, TP53RK, MTR, TMEM191B, TCAF2, SNX3, PPP6R1, PIAS4, IL15RA, TSLIG3B, DECR2, WDR55, KIF1C, INCA1, ZNF575, VPS25, SPRING1, RNFT2, IL33R,
HINT3, SCAND1, RHBDL1, RPS6KC1, FZD4, AGL, ADAMTSL5, ZNF710, UBN2, SPOCD1, INTS5, GCDH, THEM4, SPACA6, RBM34, CHCHD2, TUBGCP3, RUNX1T1, RBM8A, OTX1, GYPB, SEC13, PPM1B, ABCA3, ERCC1,
CDC42SE2, VPS37D, TP53BP1, SRP9, PCIF1, LRP6, GGNBP2, CACTIN, AP5B1, NFIX, NCSTN, COPA, ZNF106, TBX1, SEC61A2, AP3B1, RAB33B, NUP54, LGR6, ECE1, ZDHHC12, PRTN3, HDAC6, CTR9, APOBEC3D,
ALG10B, ACVR2A, ZNF791, ZNF621, ZNF490, SP5, GABPB2, AGPAT2, ANKRD26, TMEM37, TMEM248, STEAP1, SAMD4B, RC3H1, MTX2, API5, TMA16, NUP107, MRPL54, MED13L, HDDC2, GAGE2C, GAGE2B, GAGE2A, FRG1,
C17orf75, APBA3, UBA5, SRSF11, SPHK2, SCN9A, RPL18, RPAP1, ICMT, HFE, CAND2, BCL6, ACAD11, SUMF1, METTL6, EAF1, VILL, CDC50A, SAMD4A, SNRNP200, SEMA4B, NDUFC2-KCTD14, NDUFC2, MEX3C, LBR,
ERBIN, SUPV3L1, ZNF292, TAF15, SLC35E2A, SLC25A39, RSPH14, MTIF2, MRPL44, LRRC20, SEC24C, ISG20, GDF11, CEP135, RCC1L, GAPDH, ZER1, VPS37B, TPK1, MRPS35, MFAP3, IMMP2L, GDF15, FAM114A2, COPS4,
TWSG1, TLE2, MICA, LSM8, GPR137, CFAP69, ASAP3, RPS14, PHOSPHO1, SNRNP35, RPL26L1, REEP4, NOL12, MCOLN1, KLHL18, KIF9, HSPB1, HERC1, BBLN, CFAP418, ANP32E, ZSCAN26, VPS29, TTC39A, TRIP6,
RAD9B, PRCP, PDE7A, NEK2, NDUFV2, FBXO17, DGCR6L, DDIAS, CCDC116, AUNIP, ZC3HAV1, TMCC2, PPOX, POC5, FBXO38, FANCA, ZNF595, SETDB1, POLR3B, PLXND1, NOL7, GABPA, EXOC2, EPB41, ATP5PF,
SLC25A16, EMC4, ELAPOR2, CCPG1, PIERCE2, BRAF, INO80C, GTF3C3, DNAJC6, B4GALT1, ABHD3, ZNF24, ZGRF1, TRAF6, RAG1, PITHD1, PDE8A, NRSN2, LARP7, IFT22, FAM133B, ATP23, ZNF8, ZMYM4, TGFBR3,
SYNCRIP, SRI, NEDD4, NDUFS4, MRPS15, DLD, DHDDS, AHCYL2, ZNF281, TMEM98, SNRPE, SMYD4, RPA1, POMGNT1, NMUR1, JARID2, CCDC187, ZNF593, ZKSCAN4, VPS26C, STK40, RMND1, NDUFB2, MINDY2, KLHL27,
DEPDC1B, COMMD8, CLN3, C1orf232, BCAR3, DCPH1, ADGRL1, ZSCAN12, BLTP3B, SYT3, SUOX, NPAS4, LRRC7, DDX19A, ZNF75A, ZCCHC9, TIGD7, SPRYD7, SMIM20, PDE4C, NUDT9, MTERF1, MIS18A, CCDC148, ZNF668,
ZNF646, PPP5D1P, MEGF9, IFI30, GFM1, ERRFI1, CYP4F11, CNPY3, CCNT1, CALM3, ASNS, PATL1, GTF2B, DNAH14, COMMD1, CDKN2C, CCT4, ZNF497, UBE2B, TOMM5, SCCPDH, RPAP2, RIF1, POC1B-GALNT4, NIP7,
IGF2BP2, GLMN, COG8, CDKL3, ZMYND19, SKIC3, TDP2, SGK1, SEC61B, HAUS7, BLOC1S1, ARSK, ALG2, ACOT13, TYK2, TRIM6-TRIM34, TRIM6, TMEM70, SP4, RPL15, OPA1, NUDT13, NKIRAS1, MST1, MLF1,
GRPEL2, EFHD1, CDC25B, AP1AR, RPL31, PPIH, MRPS5, LTA4H, H1-10, EXOSC4, ERCC6L2, CASP8AP2, ACOT7, SRRT, RPS15A, KDM1A, ING3, GTF2IRD2, GFUS, CYP51A1, TMEM63B, PHF19, MRPL14, CARM1, RIMOC1,
YIPF3, WWC2, TOMM6, STK38, RPS19, PPP1R3D, POLR1C, PLEKHM3, NSD1, HNRNPA1L2, GOSR1, FAM217B, FAM178B, EEF1AKMT4-ECE2, EEF1AKMT4, BLOC1S6, ALG3, ZNF830, YTHDC1, WDR12, VWA7, TUT4, THRAP3, SEC11A, RBM48,
PEX1, NEK9, HEMK1, DDX3X, DCLRE1B, CCT6B, CARF, AP4B1, ZMYM3, TRAM1, TENT2, RSBN1L, RPF1, RAP1GAP, MOB3A, IZUMO4, FAM8A1, EHHADH, DAXX, ADGRE2, ZNF300, TBC1D15, STARD3, SNIP1, SECISBP2L,
NAV2, ETFDH, CASS4, C4orf46, ATP5MC1, ZHX1-C8orf76, ZHX1, ZC3H14, SNUPN, SGO2, KDM8, IVNS1ABP, HTR5A, HCFC2, GLT8D2, C16orf46, SMARCC1, SLC25A23, SKIC2, SELENOW, POLR1H, NRBF2, NELFE, MTRNR2L2, MOB4,
MICOS10-NBL1, MICOS10, MELTF, H4C8, GSTA4, BBS5, ZNF69, ZNF583, VPS33A, TSEN15, TBC1D13, STAT6, SLX1B, SLX1A, OTUD7B, MRPS33, LAMTOR5, BOLA2B, BOLA2, TMEM9, SNRPC, SIRT4, PPP1R11, NUP153, MTLN,
IQGAP2, ACBD6, ZNF891, ZNF25, ZNF10, SS18L2, SEC22C, PPEF1, POLG, METTL8, GPN2, GPAM, DYNLT1, DCAF17, BNIP3L, BCAT2, TOR1B, SMIM12, RNPEP, RNF149, RAB3IL1, HIVEP1, CFAP36, C22orf39, ADGRE5,
TNPO1, RPL29, RABEP2, IFNAR1, CD274, CA13, BPGM, ANKRD13C, ZNF799, ZBTB35, TSFM, TMEM69, SLC43A1, MVK, FMC1, EPRS1, ARL2BP, VHL, FASTKD4, RPS20, PSMG4, F2R, ZNF764, SDR39U1, NTAN1

Factor: RLF (RLF zinc finger)
